Organism: Homo sapiens
Source: ChEA3 tissue library, colon
Content: genes co-expressed with the factor in samples of this tissue

Co-expressed genes (300):
KCTD9P5, RP11-413E6.11, RPS26P52, NAP1L4P3, TRAV13-2, FP325317.1, RPSAP74, AC104306.1, RP11-432F4.2, PROKR1, RP11-416L21.1, RRM2P3, RP11-4K3__A.3, TLCD4-RWDD3, EEF1B2P4, RP11-415D17.1, EIF4A1P7, GAPDHP32, AQP7P1, SUPT20HL1, RP11-259P15.4, RP11-280O24.3, RP11-306I1.1, RPL10AP5, RPL30P3,
PGAM1P2, SEPHS1P4, KCTD9P2, RPL23AP95, PTGES3P2, NT5C1B-RDH14, RPL36AP43, UBBP3, RPL17P49, PRKAR1AP1, PRELID1P2, RPL36P18, RP11-304F15.5, AC068831.17, RP11-58A11.2, RPS15AP3, TXNP3, RP11-554D15.2, CNN3P1, RP11-643N23.2, AC104843.4, HNRNPA1P69, HMGB1P27, RP11-485C11.1, RARRES2P7,
RP11-441A11.1, HMGB1P42, COXFA4P2, RP11-64C12.9, RP11-158O16.1, SLC25A6P1, CDC42P5, RPL30P5, EI24P1, RPLP0P11, UBE2NP1, IGKV2D-38, RP1-15D7.1, BCAS2P3, CDK5P1, RAB1C, RPS8P6, RP11-501C14.9, RP11-215D10.1, GS1-590J6.2, VTA1P2, IGHV3-37, RP11-275I14.2, RP11-242C24.2, KCNQ3,
RP11-479O9.3, GK2, RP11-569A2.2, RP11-359H18.2, CTD-2651C21.3, RP11-25I15.1, RP11-429H5.1, AP000361.2, AL121578.5, AC003080.4, RP11-452K20.1, CHCHD2P11, RP11-157D18.2, RP11-11M20.2, CTD-2518G19.1, IMMTP1, RPSAP40, CTD-2514C3.1, RPL35AP, RP4-604A21.1, RPL23AP12, PRSS3P5, AC073063.10, ZIK1, RP11-341D18.2,
SEPHS1P7, RP5-827C21.1, KB-1517D11.2, SNX19P3, ZNF433, AC019097.7, AC055733.1, FTOP1, CASC3, RP11-676M6.1, RP11-449L13.2, BTF3P9, RP11-558O12.1, CBX3P8, RP11-1212A22.7, BRAP, TIMM8AP1, RPS10P20, CCT7P2, RP11-147I11.1, RPL12P10, CTD-2325K12.1, NUTF2P2, VPS26AP1, RP11-307L3.2,
AC094019.4, KB-1562D12.3, RPS26P43, AMD1P1, MTX1LP, MKI67P1, ZNF725P, TRIM62, ATP6V0E1P2, RP11-478B9.3, NMD3P1, RMP64, RPL21P41, RNFT1P3, SDHCP2, VEZF1, METTL4, GNPDA2, RP13-444K19.1, IGKV1OR1-1, RP11-33A14.3, RP11-144C15.1, RPL21P107, RPL12P21, RP11-373E16.1,
TTC3P1, RP11-147K6.2, RPS20P2, AC015977.5, RPL7AP25, CTB-134H23.2, CLCNKB, RP3-336K20__B.2, RPL35P2, PPIAP10, CTA-268H5.9, TPT1P12, VDAC2P1, CLCNKA, NHP2P1, CH17-258A22.4, PPP1R21, GKAP1, RP11-244N20.7, RP11-319C21.1, RP11-747H12.5, RP11-83M16.3, KLF7P1, RP4-580O19.2, OMD,
PDHA2, IGKV1OR2-118, BTF3P15, CCT6A2P, TPT1P8, DHX40P1, RP5-837J1.1, CTC-431G16.3, RP11-438P9.2, SKA2P1, PCDHB6, RP3-334F4.2, MAGOH2P, AADAT, PDCD7, RP11-307F22.2, ESS2, PPP3CB, CCER2, SMYD5, ZMYND11, RP11-198M15.1, HNRNPA1P42, ABC13-48559800H2.1, AC090804.1,
RP4-740C4.5, CDC16, ZNF830, YIPF7, HMGB1P29, RPSAP29, RP3-340B19.2, RPL23AP97, TARS3, RP11-925D8.1, AC007163.1, RANBP9, HNRNPA1P5, RP1-95L4.3, SEPTIN7P1, IGHV3-52, EFHD1, RP11-12A20.4, AC025750.5, HNRNPA1P27, RPL7AP26, BAG2, PRMT1P1, ZBTB14, SMARCAL1,
RPL19P1, BBS12, RPL17P41, ABC13-47656900H15.1, RP11-244J10.1, RPS26P13, RP11-807H22.6, RAB23, KCTD3, ZNF211, SEPTIN7, CALD1, RP11-603J24.7, TRAPPC2B, RAP1GDS1, PKD2, RPL34P31, RPL12P28, CYP3A7-CYP3A51P, STX2, GID4, CTRL, RHOA, PTPRA, RPL7P38,
MYLKP1, USP48, SLC25A38P1, UQCRBP1, ASNSP1, BTRC, RNF41, GS1-531I17.3, RP4-641G12.4, ATP5F1AP1, SNX19P2, WAC, RP3-347M6.1, RP1-228P16.1, RP11-681N23.1, RP11-668G10.2, PIGCP1, SNX2, BLTP3B, RP11-297B17.2, AC008074.1, MACO1, CAP2, RP5-1118D24.2, SNX18,
RP1-292B18.1, SAXO6, RP11-692C23.1, CWC27, UFSP2, RPL15P21, GLRXP3, ENOX1, RP11-321A17.3, MARS2, RSPO2, GAPDHP41, TSACC, HNRNPA1P67, NT5C1B, ZC3H13, RP11-380G5.3, DHX40, GPR161, RP11-463O9.1, ALKBH8, CCT6A3P, ZNF180, RP11-474D14.2, FRG1CP

Transcription factor: ZSCAN26 (zinc finger and SCAN domain containing 26)
